Disease: Thyroid Agenesis
Species: Homo sapiens
Database: DisGeNET, all sources
UMLS: C0749420
Class: Congenital Abnormality

Score 0.3 or more (5):
FOXE1, TSHR, NKX2-5, SLC26A4, NKX2-1

Score 0.1 to 0.3 (3):
IGSF1, PAX8, KAT6B

Score below 0.1, mostly text-mined (3):
TTF2, TG, CHD7
